Disease: oculopharyngodistal myopathy 2
Species: Homo sapiens
Database: GenCC gene-disease validity submissions
Identifier: MONDO:0030134

Genes (1):
- GIPC1 (GIPC PDZ domain containing family member 1): strong (autosomal dominant, Labcorp Genetics (formerly Invitae)) PMID:32413282 PMID:33374016; limited (autosomal dominant, PanelApp Australia) PMID:32413282
